Organism: Homo sapiens
Source: Harmonizome
Gene-phenotype associations sourced from curated repositories, GWAS catalogues, animal models and the scientific literature

DCST2, HMGA2 (Birth Length)
CSPP1, KIAA0586 (Subretinal Deposits)
COMT, DFFA, GOLPH3 (Headache Severe)
HMOX1 (Diffuse Inflammation)
SLC34A3 (Calcium Nephrolithiasis; The presence of calcium-containing calculi (stones) in the kidneys. (Human Phenotype Ontology, HP_0004724))
TRPS1 (Slow-Growing Nails)
CD3E, CD3G, DCLRE1C, FOXP3, SP110 (Recurrent Gastroenteritis)
VEGFA (Mandibular Deviation)
FBN1 (Incisional Hernia; An abdominal hernia that occurs at a site of weakness in the abdominal wall resulting from an incompletely-healed surgical wound. (Human Phenotype Ontology, HP_0004872))
CAV3, CAVIN1, PRPS1 (Muscle Mounding; Transient swelling of muscle induced by percussion. (Human Phenotype Ontology, HP_0003719))
FUCA1 (Cervical Platyspondyly; A flattened vertebral body shape with reduced distance between the vertebral endplates affecting the cervical spine. (Human Phenotype Ontology, HP_0004558))
TRPV1 (Gastrointestinal Sensation)
AVP, DRD2, DRD4, SLC6A4 (Childhood Aggression)
KRT1 (Ichthyosis; An abnormality of the skin characterized the presence of excessive amounts of dry surface scales on the skin resulting from an abnormality of keratinization. (Human Phenotype Ontology, HP_0008064))
FADD (Functional Hyposplenism)
GBA1, KRT14, POFUT1, PORCN, TERT, TINF2 (Reticular Hyperpigmentation; Increased pigmentation of the skin with a netlike (reticular) pattern. (Human Phenotype Ontology, HP_0007588))
CLCN5, CYP27B1, CYP2R1, SLC34A3, VDR (Bulging Epiphyses; A morphological abnormality of epiphyses whereby they are abnormally outwardly curving (protuberant). (Human Phenotype Ontology, HP_0003013))
INPP5D, PDZK1, SPAG16 (Contrast Sensitivity)
MT-CO2, PTGER4, PTGS2 (Ischemic Enteritis)
APOA1, APOA5, CETP, FTO (Infant Overweight)
ABCB1, CYP2A6, CYP2C9, F9, TBC1D9, VKORC1 (Coumarin Resistance)
COL4A1 (Arterial Stiffness)
FECH (Skin-Ache Syndrome)
CX3CL1 (Conjunctival Pigmentation)
IFNA2 (Colicky Pain)
BRCA1, BRCA2, MLH1, MSH2, MSH6, MUTYH (Adult Only)
RFC1, RPL27A, SCN8A, SNX14 (Cerebellar Hemiataxia)
BGN, DDR2, GPX4, NANS (Long Fibula; Disproportionately long fibulae. (Human Phenotype Ontology, HP_0003085))
APOE, CFHR1, CFHR3, HMCN1 (Foveal Hypopigmentation)
IGF1R, INSR (Transient Edema)

Collection: DisGeNET Gene-Phenotype Associations
